Compounds and their targets, DGIdb
Organism: Homo sapiens
Each line gives the genes, then the name.

MAPT (DTC) -> 2,5-BIS(4-MORPHOLINOSTYRYL)PYRAZINE
MAPT (DTC) -> 2,5-BIS(4-METHOXYSTYRYL)PYRAZINE
MAPT (DTC) -> TCMDC-124055
MAPT (DTC) -> MAHANIMBINE
MAPT (DTC) -> GETIACAULEIN
MAPT (DTC) -> ISOGINKGETIN
MAPT (DTC) -> MACLURAXANTHONE
MAPT (DTC) -> 2,5-BIS(4-ISOPROPYLSTYRYL)PYRAZINE
MAPT (DTC) -> STAUROSPORINE AGLYCON
MAPT (DTC) -> P-AMINOHIPPURATE
MAPT (DTC) -> 4,6-BIS(4-MORPHOLINOSTYRYL)PYRIMIDINE
MAPT (DTC) -> HTS-05056
MAPT (DTC) -> PITTSBURGH COMPOUND B
MAPT (DTC) -> RATANIAPHENOL II
MAPT (DTC); ALDH1A1 (DTC) -> SJ000079774
MAPT (DTC); ALOX15 (DTC) -> DALBERGIONE, 4-METHOXY-4'-HYDROXY-
MAPT (DTC); ATXN2 (DTC) -> SJ000059275
MAPT (DTC); CBX1 (DTC) -> CYSTAMINE HYDROCHLORIDE
MAPT (DTC); GBA1 (DTC) -> DNDI1417773
MAPT (DTC); HPGD (DTC); HSD17B10 (DTC) -> CEAROIN
MAPT (DTC); HPGD (DTC); VDR (DTC) -> 3,4-DIMETHOXYDALBERGIONE
MAPT (DTC); HSD17B10 (DTC) -> BISSALICYL FUMARATE
MAPT (DTC); KCNH2 (DTC) -> MMV006319
MAPT (DTC); KDM4A (DTC); EHMT2 (DTC) -> GNF-PF-840
MAPT (DTC); KDM4E (DTC) -> (-)-ESEROLINE
MAPT (DTC); KDM4E (DTC); POLK (DTC) -> BISANHYDRORUTILANTINONE
MAPT (DTC); MITF (DTC); ATXN2 (DTC) -> TCMDC-124032
MAPT (DTC); MTOR (DTC) -> SJ000262801
MAPT (DTC); MTOR (DTC); ATAD5 (DTC) -> TCMDC-124422
MAPT (DTC); POLH (DTC) -> DNDI1417063
MAPT (DTC); POLK (DTC); KDM4E (DTC) -> 2,3-DIHYDROXY-4-METHOXY-4'-ETHOXYBENZOPHENONE
MAPT (DTC); SMAD3 (DTC); TP53 (DTC) -> GNF-PF-130
MAPT (DTC); SMN2 (DTC); SMN1 (DTC) -> DEHYDROVARIABILIN
MAPT (DTC); TP53 (DTC) -> GNF-PF-3012
MAPT (DTC); TP53 (DTC); MTOR (DTC) -> TCMDC-125580
MAPT (DTC); VDR (DTC) -> THIOLUTIN
MAPT (TTD) -> PTI-80
MAPT (TTD) -> RG6100
MAPT (TTD) -> Tau-binding PET tracer
MAPT (TTD) -> Davunetide intranasal spray
